resistance to chemicals: increased (mycophenolic acid)
Candida albicans SC5314, Candida Genome Database phenotype annotations

Parent terms: is a resistance to chemicals: increased

Genes whose perturbation gives this phenotype (1):
- IMH3 (IMP dehydrogenase): overexpression, heterozygous diploid, classical genetics PMID:15034753; overexpression, aneuploid, classical genetics PMID:9079920; unspecified, unknown ploidy, classical genetics PMID:15665003; 1 more
